# translation elongation factor binding

Organism: Homo sapiens
Source: Gene Ontology annotations
Aspect: molecular function
Evidence codes: IBA biological aspect of ancestor; IDA direct assay; IEA electronic annotation; ISS sequence or structural similarity

Binding to a translation elongation factor, any polypeptide factor involved in the peptide elongation in ribosome-mediated translation.

Genes annotated directly (4):
- HABP4 (hyaluronan binding protein 4): enables, ISS
- HSF1 (heat shock transcription factor 1): enables, IDA PMID:16554823
- SERBP1 (SERPINE1 mRNA binding protein 1): enables, IEA
- ZPR1 (ZPR1 zinc finger): enables, IBA

Identifier: GO:0061770
Parent terms: is a protein binding
